diclofenac
Homo sapiens, Harmonizome dataset GeneRIF Biological Term Annotations

A monocarboxylic acid consisting of phenylacetic acid having a (2,6-dichlorophenyl)amino group at the 2-position. (Chemical Entities of Biological Interest Ontology, CHEBI_47381)

Set type: biological term
Association: gene-biological term associations from literature-supported statements describing functions of genes
Measurement: association by literature curation

Genes (12):
- KCNA3 (potassium voltage-gated channel subfamily A member 3)
- GSTP1 (glutathione S-transferase pi 1)
- ASIC3 (acid sensing ion channel subunit 3)
- ABCC2 (ATP binding cassette subfamily C member 2)
- CYP2C9 (cytochrome P450 family 2 subfamily C member 9)
- FPR2 (formyl peptide receptor 2)
- CMKLR1 (chemerin chemokine-like receptor 1)
- CYP2C8 (cytochrome P450 family 2 subfamily C member 8)
- GPR32 (G protein-coupled receptor 32)
- CYP2C19 (cytochrome P450 family 2 subfamily C member 19)
- UGT2B7 (UDP glucuronosyltransferase family 2 member B7)
- KCNJ2 (potassium inwardly rectifying channel subfamily J member 2)
